# XLOC_008466

Organism: Homo sapiens
Source: LncTarD

Positively regulated targets (2):
- MMP2 (matrix metallopeptidase 2): Non-small cell lung cancer, ceRNA(miR-874), oncogenic role(+); PMID 28501870
- XIAP (X-linked inhibitor of apoptosis): Non-small cell lung cancer, ceRNA(miR-874), oncogenic role(+); PMID 28501870

Negatively regulated targets (1):
- MIR216B (microRNA 216b): Cervical cancer, sponge, tumorigenesis(+); PMID 29247951
